Organism: Bos taurus
Source: Gene Ontology annotations
Aspect: biological process
Evidence codes: IEA electronic annotation

Genes annotated directly (2):
- IL12B (interleukin 12B): involved in, IEA
- RELA (RELA proto-oncogene, NF-kB subunit): involved in, IEA

Further genes annotated to more specific terms (11):
CDKN1A, CRIP1, DSG1, HYAL1, HYAL2, HYAL3, MAP3K20, MAPK11, MME, NLRP1, STK11

GO term: response to UV-B
Any process that results in a change in state or activity of a cell or an organism (in terms of movement, secretion, enzyme production, gene expression, etc.) as a result of a UV-B radiation stimulus. UV-B radiation (UV-B light) spans the wavelengths 280 to 315 nm.
Identifier: GO:0010224
Synonyms: response to medium wave ultraviolet light stimulus; response to medium wave ultraviolet radiation stimulus; response to UV-B light stimulus; response to UV-B radiation stimulus; response to UVB light stimulus; response to UVB radiation stimulus
Parent terms: is a response to UV
Child terms with annotated genes: cellular response to UV-B (11)
